Phenotype: normal double-strand break repair via nonhomologous end joining
Species: Schizosaccharomyces pombe
Database: PomBase single-locus phenotype annotations
Description: A cellular process phenotype observed in the vegetative growth phase of the life cycle in which the occurrence of double-strand break repair via nonhomologous end joining (NHEJ) is normal (i.e. indistinguishable from wild type). NHEJ is the repair of double-strand breaks in DNA in which the two broken ends are rejoined with little or no sequence complementarity.
Identifier: FYPO:0004286
Synonyms: normal double-strand break repair via nonhomologous end joining during vegetative growth; normal NHEJ; normal nonhomologous end joining
Parent terms: is a normal cellular process during vegetative growth

Genes whose perturbation gives this phenotype (12):
- rad3 (ATR checkpoint kinase Rad3): rad3delta (deletion, reporter gene assay) PMID:11226171
- ctp1 (CtIP family endonuclease): ctp1delta (deletion, Other) PMID:23188080; ctp1delta (deletion, reporter gene assay) PMID:17936710
- cds1 (replication checkpoint kinase cds1): cds1delta (deletion, reporter gene assay) PMID:11226171
- tel1 (ATM checkpoint kinase): tel1delta (deletion, reporter gene assay) PMID:11226171
- chk1 (protein kinase Chk1): chk1delta (deletion, reporter gene assay) PMID:11226171
- rad50 (DNA repair protein Rad50): rad50delta (deletion, reporter gene assay) PMID:11226171
- rad17 (RFC-like checkpoint protein Rad17): rad17delta (deletion, reporter gene assay) PMID:11226171
- mre11 (Mre11 nuclease): mre11-D65N (amino_acid_mutation, Not assayed or wild type, Other) PMID:23188080; mre11delta (deletion, reporter gene assay) PMID:11226171; mre11delta (deletion, reporter gene assay) PMID:19211838; 2 more
- rad54 (DNA repair protein): rad54delta (deletion, reporter gene assay) PMID:11226171
- tsn1 (translin): tsn1delta (deletion, Other) PMID:18062930
- crb2 (DNA repair protein): crb2delta (deletion, reporter gene assay) PMID:11226171
- pso2 (DNA 5' exonuclease): pso2delta (deletion, quantitative PCR) PMID:28292918
